autosomal recessive thrombophilia due to protein C deficiency
Mus musculus, Alliance of Genome Resources disease annotations

A protein C deficiency characterized by typically early onset of venous thrombosis although in some cases it may have a milder, later onset that has material basis in homozygous or compound heterozygous mutation in the PROC gene on chromosome 2q14.3.

Identifier: DOID:0111904
Synonyms: hereditary thrombophilia due to protein C deficiency, autosomal recessive; PROC deficiency, autosomal recessive; protein C deficiency, autosomal recessive; THPH4
Parent terms: is a autosomal recessive disease; is a Congenital Thrombotic Disease, due to Protein C Deficiency
Evidence codes: IEA electronic annotation

Associated genes (1):
- Proc (protein C): implicated via orthology, IEA based on PROC (Hsa)
